GO term: mitochondrion-plasma membrane adaptor activity
Species: Drosophila melanogaster
Database: Gene Ontology annotations
Description: The binding activity of a molecule that brings together a mitochondrial outer membrane and a plasma membrane either via membrane lipid binding or by interacting with a mitochondrial outer membrane protein, to establish or maintain the localization of the mitochondrion.
Identifier: GO:0140443
Synonyms: mitochondrion plasma membrane adaptor activity; mitochondrion plasma membrane tether activity; plasma membrane-mitochondrion adaptor activity; plasma membrane-mitochondrion tether activity
Parent terms: is a membrane-membrane adaptor activity
Aspect: molecular function
Evidence codes: IGI genetic interaction

Genes annotated directly (1):
- spoon (spoonbill): enables, IGI with larp (occurs in mitochondrial outer membrane; part of positive regulation of protein localization to mitochondrion) PMID:27053724
